GOBP_RESPONSE_TO_CARBOHYDRATE
Homo sapiens, MSigDB 2026.2.Hs, GO biological process

response to carbohydrate

Exact source: GO:0009743

Members (211):
ABCA12, ABCC8, ADCY5, ADCY8, ADIPOQ, ADNP, ADRA2A, AGER, ALDOA, ANGPT2, APOA2, ARRB1, BAIAP3, BRSK2, C2CD2L, CA1, CACNA2D1, CACNG4, CALCRL, CAMP, CARTPT, CASP3, CASR, CAT, CDK16,
CDT1, CGA, CLEC7A, CLTRN, CMA1, COL1A1, COL6A2, COL6A3, COLEC12, CYBA, CYP7A1, DYNLL1, EFNA5, EGR1, EIF2B1, EIF2B2, EIF2B3, EIF2B4, EIF2B5, ELAVL1, ENDOG, EPHA5, ERN1, EXTL3, FBP1,
FIS1, FOXA2, FOXO3, FSHB, FSHR, G6PC1, GAS6, GATA4, GCG, GCK, GCKR, GCLC, GCLM, GHRHR, GHRL, GIP, GIPR, GJD3, GLCCI1, GNAS, GOT1, GPER1, GPLD1, GPRC6A, GPX1,
GRIA1, GSTP1, GUCA2B, GYS2, HLA-DRB1, HMGCS2, HNF1A, HNF4A, IGF1R, IRS2, ITGA2, JAGN1, KAT5, KAT7, KCNB1, KCNK16, KLF7, LCN2, LEP, LIN28A, LPL, LYN, MAFA, MAP1B, MAP2K3,
MAPK13, ME1, MIR146A, MIR15A, MIR16-1, MIR221, MIR320A, MIR320B1, MIR320B2, MIR320C1, MIR320C2, MIR320D1, MIR320D2, MIR320E, MIR337, MIRLET7G, MLXIPL, MRGPRE, NADK, NCF1, NEUROD1, NKX2-2, NKX6-1, NMU, NPPA,
NPTX1, NR0B2, NR1D1, NR1H4, OGT, OPRK1, OSBP, OXCT1, OXT, PAX2, PCK1, PCK2, PDE8B, PDX1, PFKL, PIH1D1, PIM3, PKLR, PLA2G6, PLCB1, PNPLA3, PPARA, PPARD, PPP3CB, PRKAA1,
PRKAA2, PRKACA, PRKN, PTPRN, PTPRN2, RAB11B, RAB11FIP2, RAB11FIP5, RAC1, RACK1, RAP1A, RASAL2, REG3A, RFX6, RPTOR, SELENOS, SELENOT, SERPINF1, SLC12A7, SLC26A6, SLC29A1, SLC2A2, SLC2A5, SLC30A8, SLC39A14,
SLC9B2, SMAD3, SMAD4, SMARCA4, SMARCB1, SOD2, SOX4, SREBF1, SRF, SRI, STX4, STXBP4, SYBU, TCF7L2, TGFB1, THBS1, TNF, TRA2B, TREM2, TRPA1, TRPM4, TRPM5, TUNAR, TXNIP, UCN3,
UCP2, UNC13B, USF1, USF2, VAMP2, XBP1, ZBED3, ZBED6, ZBTB20, ZFP36L1, ZNF236
